GO term: negative regulation of cholesterol storage
Species: Xenopus tropicalis
Database: Gene Ontology annotations
Description: Any process that decreases the rate or extent of cholesterol storage. Cholesterol storage is the accumulation and maintenance in cells or tissues of cholesterol, cholest-5-en-3 beta-ol, the principal sterol of vertebrates and the precursor of many steroids, including bile acids and steroid hormones.
Identifier: GO:0010887
Parent terms: is a regulation of cholesterol storage; is a negative regulation of lipid storage
Regulates: negatively regulates cholesterol storage
Aspect: biological process
Evidence codes: IBA biological aspect of ancestor

Genes annotated directly (3):
- ppara (peroxisome proliferator activated receptor alpha): involved in, IBA
- ppard (peroxisome proliferator activated receptor delta): involved in, IBA
- pparg (peroxisome proliferator activated receptor gamma): involved in, IBA
